ZSCAN29 (zinc finger and SCAN domain containing 29)
Homo sapiens, ChEA3 tissue library, muscle

Content: genes co-expressed with the factor in samples of this tissue

Co-expressed genes (300):
RANBP2, ZKSCAN5, ARFGEF1, PCF11, SLC2A3P4, TUBGCP5, ZNF189, TSC1, ANKRD26, RGPD8, VCPIP1, CYLD, ZNF484, ZBED6, DST, PIK3R4, ZNF81, CAMSAP2, RBM15, MED23, CRNKL1, WDR70, ZNF510, GIGYF2, ICE1,
BIVM-ERCC5, RTTN, MLH3, UTP20, ERCC6L2, TRAPPC8, TAS2R19, SCAF8, APC, PIKFYVE, NEMF, MGA, USP16, ANGEL2, LTN1, ATR, SPAG9, ZNF407, USP32, TUT7, FANCM, TNRC6B, INTS2, AGGF1, POLK,
DMXL1, ANKRD27, XRN1, ZRANB3, RP11-454F8.2, ATG2B, ECPAS, ZNF343, ZFX, CEP192, RPS6KC1, AFG2A, ZNF782, CPLANE1, RAB3GAP2, CEP350, UTP15, MFN1, MEGF11, ZSCAN20, YTHDC2, ALMS1, ZNF236, MAP3K4, TPM3P7,
CEP295, RUFY3, DCUN1D1, NAA15, SPG11, CCZ1B, NSFP1, MED13L, AP4E1, FEM1B, NOL9, TOGARAM1, FNIP1, MED13, BRWD1, USP47, AASDH, PALS2, LONP2, CHD8, ZNF417, NRIP1, TTC21B, AC097721.1, PPP6R3,
TLK2, PCNX4, ORC2, KTN1, ATAD2B, OTUD7B, PABPC1P1, ZFYVE26, INTS4, KRT8P39, MYO9A, CCDC186, UBE2CP1, CEP97, MAP4K3, UBR5, AC125232.1, AFG1L, GPATCH2L, PIK3C3, USP37, CLOCK, SLC2A3P1, SETD2, BDP1,
STRN3, HEATR3, GNL3L, SUGT1, CHD6, DCAF13P3, NEK4, ZNF594, APLF, UBR1, UBN2, MCM9, ESCO1, CEP76, LRP6, DOP1A, ZFP30, VPS13C, BIRC6, WDR7, NHLRC2, ZBTB37, ELK4, RALGAPA1P1, INVS,
SBNO1, ZFAND4, WASHC4, TMF1, RBAK, FBXL4, TBC1D31, ZNF799, CACUL1, SLC25A16, RAPGEF6, NR3C1, ZMYM4, CCDC66, MDN1, TULP4, ZNF780B, SPDYA, OVCH1, NAA35, ZNF606, DYRK1A, BRD10, ARHGEF12, BLTP3B,
TCEA1P2, UBE3A, SNX29P1, SNX13, GAPVD1, RAB11FIP1P1, IKZF2, CAPN7, ZC3H12C, AKAP9, ZNF573, AL109923.1, DNAJC13, OTULIN, GALK2, ZNF772, UBR2, TRIP11, ANKRD17, ZNF543, ZNF197, SPAST, ROCK2, ALS2, ZNF644,
ZNF776, PAPOLG, AP004289.2, PIK3CA, NSD1, AC067945.3, ZNF605, CEP128, ITPR2, DPRXP5, SLC60A2, GJA1P1, EXOSC3, VPS8, RAB5CP1, PPFIA1, SLC22A4, ZZZ3, ZNF638, ZBTB43, RP11-289A15.1, CYP2F1, MIGA1, BCL2L13, CFAP206,
PIAS2, CHD9, WDFY3, USP9X, LRIG2, RPS10-NUDT3, CRYBG3, RP11-452D12.1, WAPL, FERRY3, LCOR, GTF2H2C, POLR3DP1, RP11-611O2.3, NEK1, CPSF2, RP5-1065J22.4, HEPHL1, AHCTF1, RICTOR, PARD3, FBXO38, TPP2, HEATR5B, RNF169,
NIN, LMBRD2, HCFC2, PALB2, RP11-1070B7.3, MDFIC, ZNF221, USP31, HTATSF1P2, TEAD1, KRT18P31, LNPEP, SECISBP2L, ZNF805, PEX1, PRMT9, CDKAL1, ZNF283, ERBIN, RB1CC1, TRIM23, USP34, EIF2AK2, HECTD1, RP11-176H8.1,
MTR, IBTK, PGGT1B, PHF3, RSL24D1P1, ZNF398, NBEAL1, RUFY2, BLTP1, PCM1, COX20P1, KB-67B5.12, RELCH, RP11-108A14.2, SMAD4, AP1G1, POMK, PGAM1P7, TRDMT1, PGAM4, EXOSC3P1, INPP4B, TRPM7, RP13-225O21.5, RALGAPA1
